pancreas disease
Homo sapiens, Rat Genome Database disease ontology annotations

An endocrine system disease that is located in the pancreas.

Identifier: DOID:26
Synonyms: pancreatic disease; pancreatic diseases
Parent terms: is a endocrine system disease; is a gastrointestinal system disease
Child terms with annotated genes: pancreatic agenesis (5); renal-hepatic-pancreatic dysplasia (4); annular pancreas (2); neurohypophyseal diabetes insipidus (2); exocrine pancreatic insufficiency (24); opisthorchiasis (3); endocrine pancreas disease (478); cystic fibrosis (106); pancreatitis (226); Pancreatic Fistula (1); Pancreatic Neoplasms (2344); Pancreatic Lipase Deficiency (1); Infantile-Onset Multisystem Neurologic, Endocrine, and Pancreatic Disease (2); Pancreatic Cyst (8)
Further genes annotated only to more specific terms: 2894
Evidence codes: EXP inferred from experiment; IAGP association of genotype and phenotype; IDA direct assay; ISO sequence orthology

Genes annotated directly (10):
- AGER (advanced glycosylation end-product specific receptor): EXP from CTD PMID:24036142
- ALB (albumin): EXP from CTD PMID:17169978
- GIP (gastric inhibitory polypeptide): ISO PMID:3892654
- HMOX1 (heme oxygenase 1): EXP from CTD PMID:18784349
- HNF1B (HNF1 homeobox B): IAGP PMID:15068978
- IL6 (interleukin 6): ISO PMID:18772604
- LEPR (leptin receptor): EXP from CTD PMID:3519326
- MSLN (mesothelin): IDA PMID:19843662
- POMC (proopiomelanocortin): EXP from CTD PMID:6143199
- SPP1 (secreted phosphoprotein 1): EXP from CTD PMID:20495387
